Gene set: PMC6308911-mmc1.xlsx-ENCODE IR IGH NGH-Unnamed 23 INSR
Species: Homo sapiens
Database: Enrichr library Rummagene kinases
Study: PMC6308911
Set type: gene sets mined from supplementary tables of open-access papers
Resource: https://rummagene.com/

Genes (90):
ACVR2A, ADAM33, AGFG2, AKAP9, ANGPT4, ANO4, APOB, APOL1, APOL2, AR, AVPR1A, B4GALT6, C7, CD38, CEP290, COL7A1, CRISPLD2, CRYAB, CYP7B1, DNASE1L1, DUSP1, DYNC1I1, EGFL6, ENPP4, ENPP5,
EPHB3, EPHX2, EZR, F3, FAM111A, FAM171A2, FRAS1, FZD3, GABRA5, GABRE, GLYCTK, GNG11, GPM6B, GPRC5C, GSN, H1-3, HOPX, IGF2BP3, IGSF10, IL17RC, IL17RE, ITGA3, KCNAB1, KIT, LARP6,
LGI4, LRFN4, LRRC4C, MTUS1, MX1, MX2, N4BP2, NCKAP5, OLFM2, PCDH9, PDE3A, PLXDC2, PSPH, RARRES2, RPA2, RUNX1T1, SCN3A, SCRN2, SDK1, SERPINB9, SFRP2, SFRP4, SLC16A12, SMPDL3A, SRSF10,
TAFA2, TBC1D1, TERF1, TGFBR1, TLR3, TMEM119, TNFRSF10A, TNFRSF10B, TNFRSF10C, TNFRSF10D, TPM2, TRIM63, TSPO, UTP20, ZRANB2
